CREB1 (part 2 of 4)
Homo sapiens, Harmonizome dataset ENCODE Transcription Factor Targets

cAMP responsive element binding protein 1. This gene encodes a transcription factor that is a member of the leucine zipper family of DNA binding proteins. This protein binds as a homodimer to the cAMP-responsive element, an octameric palindrome. The protein is phosphorylated by several protein kinases, and induces transcription of genes in response to hormonal stimulation of the cAMP pathway. Alternate splicing of this gene results in two transcript variants encoding different isoforms. [provided by RefSeq, Jul 2008] (NCBI Entrez Gene Database, 1385)

Link: http://www.ncbi.nlm.nih.gov/gene/1385
Set type: transcription factor
Association: target gene-transcription factor associations by binding of transcription factor near transcription start site of gene
Measurement: transcription factor DNA-binding by ChIP-seq

Genes, continued:
DLD, DLEU1, DLEU2, DLG1, DLG2, DLG4, DLG5, DLGAP5, DLK2, DLL3, DLL4, DLST, DLX1, DLX2, DLX3, DLX4, DLX6, DMAC2, DMAC2L, DMAP1, DMC1, DMPK, DMRT1, DMRT2, DMRT3,
DMRTA1, DMTF1, DMTN, DMWD, DMXL1, DMXL2, DNA2, DNAAF1, DNAAF11, DNAAF19, DNAAF2, DNAAF3, DNAAF4-CCPG1, DNAAF5, DNAAF6, DNAAF8, DNAAF9, DNAH10, DNAH14, DNAH6, DNAH7, DNAH9, DNAI1, DNAI7, DNAJA1,
DNAJA2, DNAJA3, DNAJB1, DNAJB11, DNAJB12, DNAJB14, DNAJB2, DNAJB3P, DNAJB4, DNAJB5, DNAJB6, DNAJB9, DNAJC1, DNAJC10, DNAJC11, DNAJC12, DNAJC13, DNAJC14, DNAJC16, DNAJC17, DNAJC18, DNAJC19, DNAJC2, DNAJC21, DNAJC22,
DNAJC24, DNAJC25, DNAJC25-GNG10, DNAJC27, DNAJC27-AS1, DNAJC28, DNAJC3, DNAJC30, DNAJC4, DNAJC5, DNAJC5B, DNAJC6, DNAJC7, DNAJC8, DNAJC9, DNAJC9-AS1, DNAL1, DNAL4, DNASE1L1, DNASE1L2, DNASE1L3, DNASE2, DNER, DNLZ, DNM1,
DNM1L, DNM2, DNM3, DNMBP, DNMBP-AS1, DNMT1, DNMT3A, DNMT3B, DNPEP, DNPH1, DNTTIP1, DNTTIP2, DOC2A, DOC2B, DOC2GP, DOCK1, DOCK10, DOCK11, DOCK4, DOCK5, DOCK6, DOCK7, DOCK8, DOCK8-AS1, DOCK9,
DOHH, DOK1, DOK4, DOK7, DOLK, DOLPP1, DONSON, DOP1A, DORIP1, DOT1L, DPAGT1, DPCD, DPEP3, DPF1, DPF2, DPF3, DPH1, DPH2, DPH3, DPH5, DPH6, DPH7, DPM1, DPM2, DPM3,
DPP3, DPP4, DPP7, DPP8, DPP9, DPY19L1, DPY19L2, DPY19L2P2, DPY19L2P3, DPY19L3, DPY19L4, DPY30, DPYD, DPYSL3, DPYSL4, DPYSL5, DQX1, DR1, DRAM1, DRAM2, DRAP1, DRC10, DRC2, DRC3, DRC4,
DRC8, DRC9, DRD1, DRD4, DRG1, DRG2, DROSHA, DSC2, DSCC1, DSCR4, DSCR8, DSE, DSEL, DSG2, DSN1, DSP, DSTN, DSTYK, DTD1, DTD2, DTL, DTNA, DTNB, DTNBP1, DTWD1,
DTWD2, DTX3, DTX3L, DTX4, DTYMK, DUS1L, DUS2, DUS3L, DUS4L, DUSP1, DUSP10, DUSP11, DUSP12, DUSP14, DUSP16, DUSP2, DUSP22, DUSP23, DUSP28, DUSP3, DUSP4, DUSP5, DUSP6, DUSP7, DUSP8,
DUSP9, DUT, DVL1, DVL2, DVL3, DXO, DYM, DYNC1H1, DYNC1I2, DYNC1LI1, DYNC1LI2, DYNC2H1, DYNC2LI1, DYNLL1, DYNLL2, DYNLRB1, DYNLRB2, DYNLT1, DYNLT3, DYRK1A, DYRK1B, DYRK2, DYRK3, DZANK1, DZIP1,
DZIP1L, DZIP3, E2F1, E2F2, E2F3, E2F4, E2F5, E2F6, E2F7, E2F8, E4F1, EAF1, EAF2, EAPP, EARS2, EBAG9, EBF1, EBF2, EBF3, EBF4, EBNA1BP2, EBP, EBPL, ECD, ECE1,
ECE2, ECEL1, ECEL1P2, ECH1, ECHDC1, ECHDC2, ECHS1, ECI1, ECI2, ECPAS, ECSIT, EDA, EDC3, EDC4, EDEM1, EDEM2, EDEM3, EDF1, EDIL3, EDN1, EDN3, EDRF1, EEA1, EED, EEF1A1,
EEF1A2, EEF1AKMT1, EEF1AKMT2, EEF1AKMT3, EEF1B2, EEF1D, EEF1DP3, EEF1E1, EEF1E1-BLOC1S5, EEF1G, EEF2, EEF2K, EEF2KMT, EEFSEC, EEIG1, EEIG2, EEPD1, EFCAB10, EFCAB11, EFCAB12, EFCAB13, EFCAB14, EFCAB6, EFCAB7, EFEMP2,
EFHC1, EFHD1, EFHD2, EFL1, EFNA1, EFNA4, EFNA5, EFNB1, EFNB2, EFNB3, EFR3A, EFR3B, EFTUD2, EGFR, EGLN2, EGLN3, EGOT, EGR1, EGR2, EGR3, EGR4, EHBP1L1, EHD1, EHD2, EHD3,
EHD4, EHHADH, EHMT1, EI24, EID1, EID2, EID2B, EID3, EIF1, EIF1AD, EIF1AX, EIF1AY, EIF1B, EIF2A, EIF2AK1, EIF2AK2, EIF2AK3, EIF2AK4, EIF2B1, EIF2B2, EIF2B3, EIF2B4, EIF2B5, EIF2D, EIF2S1,
EIF2S2, EIF2S3, EIF3A, EIF3B, EIF3D, EIF3E, EIF3F, EIF3G, EIF3H, EIF3I, EIF3J, EIF3K, EIF3L, EIF3M, EIF4A1, EIF4A2, EIF4A3, EIF4B, EIF4E, EIF4E1B, EIF4E2, EIF4EBP1, EIF4EBP2, EIF4EBP3, EIF4ENIF1,
EIF4G1, EIF4G2, EIF4G3, EIF4H, EIF5, EIF5A, EIF5A2, EIF5B, EIF6, ELAC1, ELAC2, ELANE, ELAPOR1, ELAPOR2, ELAVL1, ELAVL2, ELAVL3, ELAVL4, ELF3, ELF4, ELF5, ELFN2, ELK1, ELK3, ELK4,
ELL, ELL2, ELL3, ELMO1, ELMO2, ELMO3, ELMOD2, ELMOD3, ELOF1, ELOVL1, ELOVL2, ELOVL3, ELOVL4, ELOVL5, ELOVL6, ELOVL7, ELP1, ELP2, ELP3, ELP4, ELP5, ELP6, EMBP1, EMC1, EMC10,
EMC2, EMC3, EMC4, EMC6, EMC7, EMC8, EMC9, EMD, EME1, EME2, EMG1, EML1, EML2, EML3, EML4, EML5, EML6, EMP1, EMP2, EMP3, EMSY, EMX1, EMX2, EN1, EN2,
ENAH, ENC1, ENDOD1, ENDOG, ENDOV, ENGASE, ENHO, ENKD1, ENKUR, ENO1, ENO1-AS1, ENO2, ENO3, ENO4, ENOPH1, ENOSF1, ENOX1, ENOX2, ENPP1, ENPP2, ENPP4, ENPP5, ENSA, ENTPD2, ENTPD3-AS1,
ENTPD4, ENTPD5, ENTPD6, ENTPD7, ENTPD8, ENTR1, ENTREP1, ENTREP2, ENTREP3, ENY2, EOGT, EOLA1, EOLA2, EOMES, EP300, EP400, EP400P1, EPAS1, EPB41, EPB41L2, EPB41L4A, EPB41L4A-AS1, EPB41L4B, EPB41L5, EPC1,
EPC2, EPCAM, EPCIP-AS1, EPDR1, EPG5, EPHA10, EPHA2, EPHA3, EPHA4, EPHA5, EPHA6, EPHA7, EPHB2, EPHB3, EPHB4, EPHB6, EPHX1, EPHX2, EPHX3, EPHX4, EPM2A, EPM2AIP1, EPN1, EPOP, EPOR,
EPRS1, EPS15, EPS15L1, EPS8, EPS8L2, ERAL1, ERAP1, ERBB2, ERBB3, ERBIN, ERC1, ERC2, ERCC1, ERCC2, ERCC3, ERCC4, ERCC5, ERCC6, ERCC6L, ERCC6L2, ERCC6L2-AS1, ERCC8, ERF, ERG28, ERGIC1,
ERGIC2, ERGIC3, ERH, ERI1, ERI2, ERI3, ERICH1, ERICH5, ERICH6, ERLEC1, ERLIN1, ERLIN2, ERLN, ERMAP, ERMARD, ERMP1, ERN1, ERO1A, ERO1B, ERP29, ERP44, ERRFI1, ERV3-1, ERVK13-1, ERVMER34-1,
ESAM, ESCO1, ESCO2, ESD, ESF1, ESPL1, ESPN, ESR2, ESRP1, ESRP2, ESRRA, ESS2, ESYT1, ESYT2, ESYT3, ETAA1, ETF1, ETFA, ETFB, ETFDH, ETFRF1, ETHE1, ETNK1, ETNK2, ETS2,
ETV1, ETV2, ETV3, ETV4, ETV5, ETV6, EVA1C, EVC, EVC2, EVI2A, EVI5L, EVPL, EVX1, EWSR1, EXD1, EXD2, EXD3, EXO1, EXO5, EXOC1, EXOC2, EXOC3, EXOC3-AS1, EXOC3L1, EXOC3L4,
EXOC4, EXOC5, EXOC6B, EXOC7, EXOC8, EXOG, EXOSC1, EXOSC10, EXOSC2, EXOSC3, EXOSC4, EXOSC5, EXOSC6, EXOSC7, EXOSC8, EXOSC9, EXPH5, EXT1, EXT2, EXTL2, EXTL3, EYA2, EYA3, EYA4, EZH1,
EZH2, EZR, F11R, F2, F2R, F2RL1, F2RL3, F3, FA2H, FAAH, FAAH2, FAAP100, FAAP20, FAAP24, FABP3, FABP5, FABP5P3, FADD, FADS1, FADS2, FADS3, FAF1, FAF2, FAH, FAHD1,
FAHD2A, FAHD2B, FAIM, FAM110A, FAM110C, FAM111A, FAM111B, FAM114A1, FAM114A2, FAM117A, FAM117B, FAM120A, FAM120AOS, FAM120B, FAM120C, FAM124A, FAM124B, FAM131A, FAM133B, FAM135A, FAM13B, FAM149B1, FAM151B, FAM156A, FAM161A,
FAM161B, FAM162A, FAM163A, FAM167A, FAM167B, FAM168A, FAM168B, FAM169A, FAM171A1, FAM171A2, FAM171B, FAM174A, FAM174B, FAM174C, FAM177A1, FAM185A, FAM193B, FAM199X, FAM201A, FAM20A, FAM20B, FAM20C, FAM216A, FAM217B, FAM218A,
FAM219A, FAM219B, FAM220A, FAM221A, FAM221B, FAM222A, FAM222B, FAM227B, FAM229B, FAM234A, FAM234B, FAM241A, FAM241B, FAM24B, FAM24B-CUZD1, FAM32A, FAM3A, FAM3B, FAM3C, FAM43A, FAM43B, FAM47E, FAM47E-STBD1, FAM50A, FAM50B,
FAM53A, FAM53B, FAM53C, FAM76A, FAM76B, FAM78A, FAM78B, FAM81A, FAM86C1P, FAM86C2P, FAM86DP, FAM86EP, FAM86FP, FAM86HP, FAM89A, FAM89B, FAM8A1, FAM91A1, FAN1, FANCA, FANCB, FANCC, FANCD2, FANCE, FANCF,
FANCG, FANCI, FANCL, FANCM, FANK1, FAR1, FARP1, FARP2, FARS2, FARSA, FARSB, FAS, FAS-AS1, FASN, FASTK, FASTKD1, FASTKD2, FASTKD3, FASTKD5, FAT1, FAT4, FAU, FAXC, FBF1, FBH1,
FBL, FBLL1, FBLN1, FBN2, FBRSL1, FBXL12, FBXL13, FBXL14, FBXL15, FBXL16, FBXL17, FBXL18, FBXL19, FBXL19-AS1, FBXL2, FBXL20, FBXL4, FBXL5, FBXL6, FBXL7, FBXL8, FBXL9P, FBXO10, FBXO11, FBXO15,
FBXO16, FBXO17, FBXO2, FBXO21, FBXO22, FBXO24, FBXO25, FBXO27, FBXO28, FBXO3, FBXO30, FBXO31, FBXO32, FBXO33, FBXO34, FBXO36, FBXO38, FBXO4, FBXO40, FBXO41, FBXO42, FBXO43, FBXO44, FBXO45, FBXO46,
FBXO47, FBXO48, FBXO5, FBXO6, FBXO7, FBXO8, FBXO9, FBXW11, FBXW2, FBXW4, FBXW5, FBXW7, FBXW8, FBXW9, FCF1, FCGRT, FCHO1, FCHO2, FCHSD1, FCHSD2, FCRLA, FCSK, FDFT1, FDPS, FDX1,
FDXACB1, FDXR, FECH, FEM1A, FEM1B, FEM1C, FEN1, FER, FERMT1, FERMT2, FERMT3, FERRY3, FES, FEV, FEZ2, FEZF2, FFAR1, FFAR4, FGA, FGB, FGD6, FGF11, FGF13, FGF14, FGF14-IT1,
FGF18, FGF19, FGF2, FGF20, FGF22, FGF7, FGF8, FGF9, FGFBP2, FGFBP3, FGFR1, FGFR1OP2, FGFR2, FGFR3, FGFR4, FGFRL1, FGGY, FGL1, FH, FHAD1, FHIP1A, FHIP1B, FHIP2A, FHIP2B, FHIT,
FHOD1, FIBP, FICD, FIG4, FIGLA, FIGN, FIGNL1, FIMP1, FIP1L1, FIRRM, FIS1, FITM2, FIZ1, FJX1, FKBP10, FKBP11, FKBP14, FKBP15, FKBP1A, FKBP1A-SDCBP2, FKBP1B, FKBP2, FKBP3, FKBP4, FKBP5,
FKBP7, FKBP8, FKBP9, FKBPL, FKRP, FKTN, FLAD1, FLCN, FLII, FLJ13224, FLJ16779, FLJ21408, FLJ22184, FLJ30679, FLJ33534, FLJ36777, FLJ37035, FLJ42351, FLJ44511, FLJ45079, FLNA, FLNB, FLOT2, FLRT2, FLRT3,
FLT1, FLT3LG, FLT4, FLVCR1, FLVCR1-DT, FLVCR2, FLYWCH1, FLYWCH2, FMC1, FMN1, FMN2, FMNL1, FMNL2, FMNL3, FMO4, FMR1, FN1, FN3K, FN3KRP, FNBP1, FNBP1L, FNBP4, FNDC11, FNDC3A, FNDC3B,
FNDC4, FNDC5, FNDC8, FNIP1, FNIP2, FNTA, FNTB, FOS, FOSB, FOSL1, FOSL2, FOXA1, FOXA2, FOXA3, FOXB1, FOXC1, FOXC2, FOXD1, FOXD2, FOXD3, FOXE1, FOXG1, FOXH1, FOXI2, FOXJ1,
FOXJ2, FOXJ3, FOXK1, FOXK2, FOXL2, FOXL2NB, FOXM1, FOXN2, FOXN3, FOXN4, FOXO1, FOXO3, FOXO4, FOXP1, FOXP2, FOXP4, FOXQ1, FOXRED1, FOXRED2, FPGS, FPGT, FPGT-TNNI3K, FRA10AC1, FRAS1, FRAT1,
FRAT2, FREM2, FRG1, FRG1BP, FRMD3, FRMD5, FRMD6-AS1, FRMD8, FRS2, FRS3, FRY, FRYL, FSAF1, FSCN1, FSD1, FSD1L, FSIP1, FSIP2, FST, FSTL3, FSTL4, FSTL5, FTCDNL1, FTH1, FTL,
FTO, FTSJ1, FTSJ3, FTX, FUBP1, FUBP3, FUCA1, FUCA2, FUNDC1, FUNDC2, FUS, FUT2BP, FUT4, FUT8, FUZ, FXN, FXR1, FXR2, FXYD3, FXYD5, FXYD7, FYCO1, FYN, FYTTD1, FZD1,
FZD2, FZD3, FZD4, FZD5, FZD6, FZD7, FZD8, FZD9, FZR1, G0S2, G2E3, G3BP1, G3BP2, G6PC3, G6PD, GAA, GAB1, GAB2, GABARAP, GABARAPL1, GABARAPL2, GABBR2, GABPA, GABPB1, GABPB1-IT1,
GABPB2, GABRA5, GABRB3, GABRE, GABRG2, GABRQ, GAD1, GAD2, GADD45A, GADD45B, GADD45G, GADD45GIP1, GAK, GAL, GALC, GALE, GALK1, GALK2, GALM, GALNS, GALNT10, GALNT11, GALNT12, GALNT13, GALNT14,
GALNT18, GALNT2, GALNT3, GALNT4, GALNT6, GALNT7, GALNT9, GALR2, GALR3, GALT, GAMT, GAN, GANAB, GANC, GAPDH, GAPDHS, GAPVD1, GAR1, GAREM1, GAREM2, GARIN5A, GARRE1, GARS1, GART, GAS1,
GAS2, GAS2L1, GAS2L3, GAS5, GATA3, GATA4, GATA6, GATAD1, GATAD2A, GATAD2B, GATB, GATC, GATD1, GATD3, GBA1, GBA1LP, GBA2, GBE1, GBF1, GBX1, GBX2, GCA, GCAT, GCC1, GCC2,
GCDH, GCFC2, GCH1, GCHFR, GCKR, GCLC, GCLM, GCN1, GCSH, GDAP1, GDAP2, GDE1, GDF1, GDF11, GDF15, GDF5, GDF7, GDF9, GDI1, GDI2, GDPD1, GDPD3, GDPD5, GDPGP1, GEM,
GEMIN2, GEMIN4, GEMIN5, GEMIN6, GEMIN7, GEMIN8, GEMIN8P4, GEN1, GET3, GET4, GFER, GFI1, GFM1, GFM2, GFOD1, GFOD2, GFPT1, GFPT2, GFRA1, GFRA3, GGA1, GGA2, GGA3, GGACT, GGCT,
GGCX, GGH, GGN, GGNBP2, GGPS1, GGT5, GGT7, GHDC, GHITM, GHR, GID4, GID8, GIGYF2, GIN1, GINM1, GINS1, GINS2, GINS3, GINS4, GIPC1, GIPC2, GIPR, GIT1, GIT2, GJA1,
GJA10, GJA3, GJB3, GJC1, GJD2, GJD3, GK, GK5, GKAP1, GLA, GLB1, GLB1L, GLB1L2, GLB1L3, GLCCI1, GLCE, GLDC, GLDN, GLE1, GLG1, GLI1, GLI3, GLI4, GLIPR1, GLIPR1L1,
GLIPR1L2, GLIPR2, GLIS2, GLIS3, GLMN, GLMP, GLO1, GLOD4, GLRA1, GLRB, GLRX, GLRX2, GLRX3, GLRX5, GLS, GLS2, GLT8D1, GLTP, GLTPD2, GLUD1, GLUD2, GLUL, GLYCTK, GLYR1, GM2A,
GMCL1, GMDS, GMEB1, GMEB2, GMFB, GMIP, GMNC, GMNN, GMPPA, GMPPB, GMPR2, GMPS, GNA11, GNA12, GNA13, GNA14, GNAI1, GNAI2, GNAI3, GNAL, GNAO1, GNAO1-AS1, GNAQ, GNAS, GNAZ,
GNB1, GNB1L, GNB2, GNB4, GNG10, GNG11, GNG12, GNG3, GNG4, GNG5, GNG7, GNG8, GNL2, GNL3, GNL3L, GNMT, GNPAT, GNPDA1, GNPDA2, GNPNAT1, GNPTAB, GNPTG, GNRHR2, GNS, GOLGA1,
GOLGA2, GOLGA3, GOLGA4, GOLGA5, GOLGA7, GOLGA8A, GOLGA8B, GOLGB1, GOLIM4, GOLM1, GOLM2, GOLPH3, GOLPH3L, GOLT1A, GOLT1B, GON4L, GON7, GOPC, GORAB, GORASP1, GORASP2, GOSR1, GOSR2, GOT1, GOT2,
GP1BB, GP6, GPAA1, GPALPP1, GPAM, GPAT3, GPAT4, GPATCH1, GPATCH11, GPATCH2, GPATCH2L, GPATCH3, GPATCH4, GPATCH8, GPBP1, GPBP1L1, GPC1, GPC2, GPC3, GPC6, GPCPD1, GPD1L, GPD2, GPER1, GPHN,
GPHRA, GPHRB, GPI, GPKOW, GPM6B, GPN1, GPN2, GPN3, GPR107, GPR108, GPR132, GPR137, GPR137C, GPR142, GPR148, GPR15, GPR150, GPR153, GPR155, GPR157, GPR158, GPR160, GPR171, GPR176, GPR18,
GPR180, GPR183, GPR19, GPR20, GPR3, GPR37, GPR37L1, GPR39, GPR6, GPR62, GPR63, GPR65, GPR68, GPR75, GPR75-ASB3, GPR78, GPR83, GPR88, GPRASP2, GPRASP3, GPRC5A, GPRC5B, GPRC5C, GPRIN1, GPRIN2,
GPRIN3, GPS1, GPS2, GPSM1, GPSM2, GPT, GPT2, GPX1, GPX3, GPX4, GRAMD1A, GRAMD1C, GRAMD2A, GRB10, GRB14, GRB2, GRB7, GREB1L, GREM1, GREM2, GRHL1, GRHL2, GRHPR, GRIA2, GRIA3,
GRID2, GRIN1, GRIN2B, GRIN2D, GRIN3B, GRINA, GRIPAP1, GRK2, GRK4, GRK5, GRK6, GRM2, GRM8, GRN, GRPEL1, GRPEL2, GRPR, GRSF1, GRWD1, GSAP, GSDMD, GSDME, GSE1, GSG1, GSK3A,
GSK3B, GSN, GSPT1, GSR, GSS, GSTA4, GSTCD, GSTK1, GSTM3, GSTO1, GSTO2, GSTP1, GSTT1, GSTZ1, GSX2, GTF2A1, GTF2A2, GTF2B, GTF2E1, GTF2E2, GTF2F1, GTF2F2, GTF2H1, GTF2H2C, GTF2H2C_2,
GTF2H3, GTF2H5, GTF2I, GTF2IRD1, GTF2IRD2, GTF2IRD2B, GTF3A, GTF3C1, GTF3C2, GTF3C3, GTF3C4, GTF3C5, GTF3C6, GTPBP1, GTPBP10, GTPBP2, GTPBP3, GTPBP4, GTPBP8, GTSE1, GTSE1-DT, GUCD1, GUCY1B1, GUF1, GUK1,
GULP1, GUSB, GUSBP1, GUSBP11, GUSBP4, GUSBP5, GXYLT1, GXYLT2, GYG1, GYS1, GZF1, GZMB, H1-0, H1-1, H1-10, H1-10-AS1, H1-2, H1-3, H1-4, H1-5, H2AC11, H2AC12, H2AC13, H2AC14, H2AC15,
H2AC16, H2AC17, H2AC20, H2AC21, H2AC25, H2AC4, H2AC6, H2AC7, H2AC8, H2AJ, H2AX, H2AZ1, H2AZ2, H2BC10, H2BC11, H2BC12, H2BC13, H2BC14, H2BC15, H2BC17, H2BC18, H2BC21, H2BC26, H2BC3, H2BC4,
H2BC5, H2BC7, H2BC8, H2BC9, H3-3A, H3-3B, H3C1, H3C10, H3C11, H3C12, H3C13, H3C2, H3C3, H3C4, H3C6, H3C7, H3C8, H3P6, H4C1, H4C11, H4C12, H4C13, H4C16, H4C2, H4C3,
H4C4, H4C5, H4C6, H4C8, H4C9, H6PD, HABP4, HACD1, HACD2, HACD3, HACE1, HACL1, HACL2, HADH, HADHA, HADHB, HAGH, HAGHL, HAL, HAND1, HAND2, HAND2-AS1, HAP1, HAPLN1, HAPLN3,
HAPSTR1, HAR1A, HAR1B, HARBI1, HARS1, HARS2, HAS1, HAS2, HAS2-AS1, HAS3, HASPIN, HAT1, HAUS1, HAUS2, HAUS3, HAUS4, HAUS5, HAUS6, HAUS7, HAUS8, HAVCR1, HAX1, HBBP1, HBEGF, HBP1,
HBQ1, HBS1L, HBZ, HCCS, HCFC1, HCFC1R1, HCFC2, HCG11, HCG18, HCG25, HCK, HCLS1, HCN2, HCN3, HCN4, HCRT, HCST, HDAC1, HDAC10, HDAC11, HDAC2, HDAC3, HDAC4, HDAC5, HDAC6,
HDAC7, HDAC8, HDAC9, HDDC2, HDDC3, HDGF, HDGFL2, HDGFL3, HDHD2, HDHD3, HDHD5-AS1, HDIP1, HDLBP, HDX, HEATR1, HEATR3, HEATR5A, HEATR5B, HEATR6, HEBP1, HEBP2, HECA, HECTD1, HECTD2, HECTD3,
HECTD4, HECW2, HEG1, HELB, HELQ, HELZ, HELZ2, HEMGN, HEMK1, HEMK2, HENMT1, HERC1, HERC2P2, HERC3, HERC4, HERC5, HERC6, HERPUD1, HERPUD2, HES1, HES3, HES4, HES6, HES7, HESX1,
HEXA, HEXA-AS1, HEXB, HEXD, HEXIM1, HEXIM2, HEY1, HEY2, HEYL, HFM1, HGD, HGFAC, HGS, HGSNAT, HHAT, HHEX, HHIP, HHIPL2, HIBADH, HIBCH, HIC1, HID1, HIF1A, HIF1A-AS2, HIF1AN,
HIGD1A, HIGD2A, HIGD2B, HIKESHI, HILPDA, HINFP, HINT1, HINT2, HINT3, HIP1, HIP1R, HIPK1, HIPK2, HIPK3, HIRA, HIRIP3, HIVEP1, HIVEP2, HIVEP3, HJURP, HK2, HLA-DPB2, HLA-DQA1, HLA-DRB5, HLA-E,
HLA-H, HLA-L, HLCS, HLF, HLTF, HLX, HM13, HMBOX1, HMBS, HMCES, HMCN1, HMG20A, HMG20B, HMGA1, HMGA2, HMGB1, HMGB2, HMGB3, HMGCL, HMGCR, HMGCS1, HMGN1, HMGN2, HMGN3, HMGN4,
HMGXB3, HMGXB4, HMMR, HMOX1, HMOX2, HMX3, HNF1A, HNF1B, HNF4A, HNRNPA0, HNRNPA1, HNRNPA1L2, HNRNPA1P10, HNRNPA2B1, HNRNPA3, HNRNPAB, HNRNPC, HNRNPD, HNRNPDL, HNRNPF, HNRNPH1, HNRNPH2, HNRNPH3, HNRNPK, HNRNPL,
HNRNPLL, HNRNPM, HNRNPR, HNRNPU, HNRNPUL1, HNRNPUL2, HNRNPUL2-BSCL2, HOMER1, HOMER3, HOMEZ, HOOK1, HOOK2, HOOK3, HOPX, HOTAIRM1, HOTTIP, HOXA1, HOXA10, HOXA10-HOXA9, HOXA11, HOXA11-AS, HOXA13, HOXA4, HOXA5, HOXB13,
HOXB2, HOXB5, HOXB6, HOXB7, HOXB8, HOXB9, HOXC10, HOXC11, HOXC13, HOXC4, HOXC5, HOXC6, HOXC9, HOXD1, HOXD10, HOXD11, HOXD13, HOXD8, HP1BP3, HPCA, HPCAL1, HPCAL4, HPD, HPDL, HPF1,
HPGD, HPN, HPRT1, HPS1, HPS3, HPS4, HPS5, HPS6, HPSE, HPSE2, HRAS, HRCT1, HRH1, HRK, HROB, HS1BP3, HS2ST1, HS3ST1, HS3ST2, HS3ST3A1, HS3ST3B1, HS6ST1, HSBP1, HSBP1L1, HSCB,
HSD11B1L, HSD11B2, HSD17B1, HSD17B10, HSD17B11, HSD17B12, HSD17B14, HSD17B4, HSD17B7, HSD17B7P2, HSD3B7, HSD52, HSDL1, HSDL2, HSF1, HSF2, HSF2BP, HSF4, HSP90AA1, HSP90AB1, HSP90B1, HSPA12A, HSPA13, HSPA14, HSPA1L,
HSPA2, HSPA4, HSPA4L, HSPA5, HSPA8, HSPA9, HSPB1, HSPB6, HSPB9, HSPBAP1, HSPBP1, HSPD1, HSPE1, HSPE1-MOB4, HSPG2, HSPH1, HTATIP2, HTATSF1, HTR1B, HTR5A, HTR7, HTR7P1, HTRA1, HTRA2, HTRA3,
HTT, HTT-AS, HUS1, HUWE1, HYAL2, HYAL3, HYCC1, HYCC2, HYI, HYKK, HYOU1, HYPK, IAH1, IARS1, IARS2, IBA57, IBTK, ICA1, ICA1L, ICAM1, ICAM2, ICAM5, ICE1, ICE2, ICMT,
ID1, ID2, ID3, ID4, IDE, IDH1, IDH2, IDH3A, IDH3B, IDH3G, IDI1, IDNK, IDS, IDUA, IER2, IER3, IER3IP1, IER5, IER5L, IFFO1, IFFO2, IFI27, IFI27L1, IFI35, IFI6,
IFIH1, IFNAR1, IFNAR2, IFNGR1, IFNLR1, IFRD2, IFT122, IFT140, IFT172, IFT20, IFT22, IFT25, IFT27, IFT38, IFT43, IFT46, IFT52, IFT57, IFT74, IFT80, IFT81, IFT88, IGBP1, IGDCC3, IGDCC4,
IGF1, IGF1R, IGF2BP1, IGF2BP2, IGF2BP3, IGF2R, IGFBP1, IGFBP2, IGFBP3, IGFBP4, IGFBP6, IGFBP7, IGFBPL1, IGFLR1, IGFN1, IGHMBP2, IGSF1, IGSF3, IGSF8, IGSF9, IGSF9B, IK, IKBIP, IKBKB, IKBKG,
IKZF2, IKZF3, IKZF5, IL10RA, IL10RB, IL11, IL11RA, IL12A, IL12B, IL13RA1, IL15, IL17D, IL17RA, IL17RB, IL17RC, IL17RD, IL18BP, IL1RAP, IL21R, IL23R, IL24, IL27RA, IL2RB, IL2RG, IL32,
IL40, IL4I1, IL4R, IL6R, IL6ST, IL9R, ILF2, ILF3, ILK, ILKAP, ILRUN, IMMP1L, IMMP2L, IMMT, IMP3, IMP4, IMPA1, IMPA2, IMPACT, IMPDH1, IMPDH2, INA, INAFM1, INAVA, INCA1,
INCENP, INF2, ING1, ING2, ING3, ING4, ING5, INGX, INHA, INHBB, INHBE, INIP, INKA1, INKA2, INO80, INO80B, INO80B-WBP1, INO80C, INO80D, INO80E, INPP1, INPP4A, INPP5A, INPP5B, INPP5E,
INPP5F, INPP5J, INPP5K, INPPL1, INSIG1, INSIG2, INSL4, INSM2, INSR, INSYN2B, INTS1, INTS10, INTS11, INTS12, INTS13, INTS15, INTS2, INTS3, INTS4, INTS5, INTS6, INTS6L, INTS7, INTS8, INTS9,
INVS, IP6K1, IP6K2, IP6K3, IPMK, IPO11, IPO13, IPO4, IPO5, IPO7, IPO8, IPO9, IPPK, IQCB1, IQCC, IQCE, IQCF5, IQCH, IQCK, IQCN, IQGAP1, IQGAP2, IQGAP3, IQSEC1, IQUB,
IRAG1-AS1, IRAG2, IRAK1, IRAK1BP1, IRAK2, IRAK3, IRAK4, IREB2, IRF1, IRF2, IRF2BP1, IRF2BP2, IRF2BPL, IRF3, IRF6, IRF7, IRF8, IRF9, IRGQ, IRS1, IRS2, IRX2, IRX2-DT, IRX3, IRX4,
IRX5, ISCA1, ISCA2, ISCU, ISG15, ISG20, ISG20L2, ISL1, ISL2, ISLR2, ISM1, ISOC1, ISOC2, IST1, ISY1, ISY1-RAB43, ISYNA1, ITCH, ITFG1, ITFG2, ITGA1, ITGA11, ITGA2, ITGA3, ITGA4,
ITGA5, ITGA6, ITGA9, ITGAL, ITGAV, ITGB1, ITGB1BP1, ITGB3, ITGB3BP, ITGB4, ITGB5, ITGB8, ITM2A, ITM2B, ITM2C, ITPA, ITPK1, ITPKA, ITPKB, ITPKC, ITPR1, ITPR2, ITPR3, ITPRID2, ITPRIP,
ITPRIPL2, ITSN1, ITSN2, IVD, IVNS1ABP, IWS1, IYD, IZUMO1, IZUMO2, IZUMO4, JADE1, JADE2, JADE3, JAG1, JAG2, JAGN1, JAK1, JAK2, JAKMIP1, JAKMIP2, JARID2, JAZF1, JAZF1-AS1, JCAD, JDP2,
JHY, JKAMP, JMJD1C, JMJD4, JMJD6, JMJD7, JMJD7-PLA2G4B, JMJD8, JMY, JOSD1, JOSD2, JPH1, JPH2, JPH3, JPT1, JPT2, JPX, JRK, JRKL, JTB, JUN, JUNB, JUND, JUP, KAAG1,
KANK1, KANK2, KANK3, KANK4, KANSL1L, KANSL2, KANSL3, KARS1, KAT2A, KAT2B, KAT5, KAT6A, KAT6B, KAT7, KAT8, KATNA1, KATNAL1, KATNB1, KATNBL1, KATNIP, KAZALD1, KAZN, KBTBD13, KBTBD2, KBTBD3,
KBTBD4, KBTBD6, KBTBD7, KBTBD8, KCMF1, KCNA3, KCNA6, KCNAB2, KCNB1, KCNC3, KCNC4, KCNF1, KCNG1, KCNG3, KCNH1, KCNH3, KCNH4, KCNH5, KCNH8, KCNIP1, KCNIP2, KCNJ11, KCNJ16, KCNJ2, KCNJ4,
KCNJ5-AS1, KCNJ6, KCNK1, KCNK12, KCNK13, KCNK15, KCNK17, KCNK3, KCNK5, KCNK6, KCNMB2, KCNMB4, KCNN2, KCNN3, KCNQ1OT1, KCNQ3, KCNS2, KCNS3, KCNT1, KCNT2, KCTD10, KCTD11, KCTD13, KCTD14, KCTD15,
KCTD16, KCTD17, KCTD18, KCTD19, KCTD2, KCTD20, KCTD21, KCTD3, KCTD5, KCTD6, KCTD7, KCTD8, KCTD9, KDELR1, KDELR2, KDELR3, KDF1, KDM1A, KDM1B, KDM2A, KDM2B, KDM3A, KDM3B, KDM4A, KDM4B,
KDM4C, KDM4D, KDM5A, KDM5B, KDM5C, KDM5D, KDM6A, KDM7A, KDM8, KDSR, KEAP1, KGD4, KHDC1, KHDC4, KHDRBS1, KHDRBS3, KHK, KHNYN, KHSRP, KIAA0040, KIAA0232, KIAA0319, KIAA0319L, KIAA0408, KIAA0513,
KIAA0586, KIAA0753, KIAA0825, KIAA1143, KIAA1191, KIAA1217, KIAA1328, KIAA1549, KIAA1549L, KIAA1586, KIAA1671, KIAA1958, KIAA2013, KICS2, KIDINS220, KIF11, KIF13A, KIF13B, KIF14, KIF15, KIF16B, KIF17, KIF18A, KIF18B, KIF1A,
KIF1B, KIF1C, KIF20A, KIF20B, KIF21A, KIF21B, KIF22, KIF23, KIF24, KIF26A, KIF26B, KIF27, KIF2A, KIF2C, KIF3A, KIF3B, KIF3C, KIF4A, KIF5B, KIF5C, KIF6, KIF7, KIF9, KIFAP3, KIFBP,
KIFC2, KIFC3, KIN, KIRREL1, KISS1R, KITLG, KIZ, KLB, KLC1, KLC2, KLC4, KLF10, KLF11, KLF12, KLF13, KLF14, KLF15, KLF16, KLF2, KLF3, KLF4, KLF5, KLF6, KLF7, KLF9,
KLHDC1, KLHDC10, KLHDC2, KLHDC3, KLHDC4, KLHDC8B, KLHL10, KLHL11, KLHL12, KLHL15, KLHL17, KLHL18, KLHL2, KLHL20, KLHL21, KLHL22, KLHL23, KLHL24, KLHL25, KLHL26, KLHL27, KLHL28, KLHL29, KLHL32, KLHL35,
KLHL36, KLHL4, KLHL40, KLHL41, KLHL42, KLHL5, KLHL6, KLHL7, KLHL8, KLHL9, KLK8, KLKP1, KLLN, KLRG2, KMO, KMT2A, KMT2C, KMT2D, KMT2E, KMT5A, KNDC1, KNL1, KNOP1, KNSTRN, KNTC1,
KPNA1, KPNA2, KPNA3, KPNA4, KPNA5, KPNA6, KPNA7, KPNB1, KPTN, KRABD3, KRABD4, KRAS, KRCC1, KREMEN1, KREMEN2, KRI1, KRIT1, KRR1, KRT18, KRT19, KRT7, KRT8, KRT80, KRTAP5-5, KRTCAP2,
KSR1, KSR2, KTI12, KTN1, KTN1-AS1, KXD1, KYAT1, KYAT3, L2HGDH, L3HYPDH, L3MBTL1, L3MBTL2, LACC1, LACTB, LACTB2, LAD1, LAGE3, LAMA3, LAMA5, LAMB1, LAMB2, LAMC1, LAMC3, LAMP1, LAMP2,
LAMP5, LAMTOR1, LAMTOR2, LAMTOR3, LAMTOR4, LAMTOR5, LANCL1, LANCL2, LAP3, LAPTM4A, LAPTM4B, LARGE1, LARGE2, LARP1B, LARP4, LARP6, LARP7, LARS1, LARS2, LAS1L, LASP1, LATS1, LATS2, LAYN, LBH,
LBR, LBX2, LCA5, LCA5L, LCK, LCLAT1, LCMT1, LCMT2, LCOR, LCORL, LCP1, LCTL, LDAH, LDB1, LDHA, LDHB, LDHC, LDHD, LDLR, LDLRAD3, LDLRAD4, LDLRAP1, LDOC1, LEFTY1, LEKR1,
LEMD2, LEMD3, LENEP, LENG1, LENG8, LENG9, LEO1, LEPR, LEPROT, LEPROTL1, LETM1, LETM2, LETMD1, LGALS1, LGALS3, LGALS8-AS1, LGALSL, LGI4, LGMN, LGR4, LGR5, LHB, LHFPL2, LHFPL4, LHFPL5,
LHFPL6, LHPP, LHX1, LHX2, LHX4, LHX5, LIAS, LIAT1, LIG1, LIG3, LIG4, LIMA1, LIMCH1, LIMD1, LIMD2, LIMK1, LIMK2, LIMS1, LIN28A, LIN37, LIN52, LIN54, LIN7B, LIN7C, LIN9,
LINC00111, LINC00115, LINC00200, LINC00229, LINC00235, LINC00239, LINC00254, LINC00261, LINC00265, LINC00273, LINC00313, LINC00324, LINC00336, LINC00339, LINC00426, LINC00466, LINC00467, LINC00471, LINC00472, LINC00473, LINC00474, LINC00482, LINC00515, LINC00525, LINC00526,
LINC00574, LINC00612, LINC00652, LINC00862, LINC01011, LINC01465, LINC01547, LINC01600, LINC01621, LINC01816, LINC02693, LINC02716, LINC02870, LINC02872, LINC02875, LINC02908, LINC02909, LINC02913, LINC03040, LINC03042, LINGO1, LINS1, LIPA, LIPG, LIPH
